Gene signatures from one study
Organism: Homo sapiens
Source: MSigDB 2026.2.Hs, chemical and genetic perturbations

25 genes: AP1B1, BAX, BLMH, BRD2, C1QL1, CADM4, CYP2A13, EIF2AK2, FOS, FPR2, GLIPR1, GSS, KLK3, KRT7, MTO1, MYC, NF2, PAXIP1, PCF11, RBMS1, RHBDF1, TMEM11, USP22, USP9X, XRCC6
These are: Genes down-regulated in kidney biopsies from patients with well functioning kidneys more than 1-year post transplant compared to the biopsies from normal living kidney donors. Source: Final annotated Gene list BX C vs Tx down in Tx.
Set name: FLECHNER_BIOPSY_KIDNEY_TRANSPLANT_OK_VS_DONOR_DN

554 genes: PEX11B, SH3BGRL, IMMT, CDK14, AP3D1, IL6ST, MATCAP2, C1D, HMGN4, NR1D2, MYH11, RAB1A, CXCL9, ARMCX2, CCNG2, KPNA2, PRKRA, GLRX, VAT1, NONO, DSTN, ALG8, HNRNPA2B1, NARS1, CREBBP, SELENBP1, PARP1, CLDN10, DESI2, CTNNA1, LTN1, CALU, NACA, PPP2CB, FABP4, NEK4, CFLAR, LPGAT1, ATP6V1B2, EIF1AX, PPM1B, HLA-DPB1, PRDX4, ETF1, ADD3, MICU2, SPARC, TRAPPC8, ANK2, TMED5, CYCS, CAPZA1, MTMR4, ABI1, NNT, DYNLT3, PARK7, RSRC2, PEX3, ANK3, SYPL1, COPS5, TOR1AIP1, TWF1, SRRM1, PTPRC, RRAGA, ZC3H15, ATP6V1A, RYK, PJA2, PDIA3, RECQL, ZDHHC17, MINPP1, COL3A1, RPS6KA3, LITAF, COPA, DYRK1A, CLU, HLA-DQA1, TBCA, RERE, AUH, CDK2AP1, PDLIM5, LAMP2, CYB5R3, IGKC, ZMPSTE24, ANXA5, F2RL1, PAFAH1B1, ATG12, WFDC2, ASF1A, NDUFS1, ENPP2, EIF3F, RAN, NDUFAF1, TXNL4A, GBP1, TOP2B, RAB8A, RALA, HPGD, CREB1, HLA-DRB1, HBB, SPCS2, DPM1, BAMBI, LYZ, CFH, OXCT1, CYP1B1, SIAH1, DHX9, RBM3, ATP6V0E1, COMT, ZNF146, SERBP1, PGK1, WWP1, COL1A2, H3-3B, LRRFIP1, VTI1B, TM9SF1, NBN, RTL8C, RSRP1, RAP1B, STRN3, IGFBP4, MAF, SPTSSA, MED13, MCL1, HAT1, PSMC6, IGLC2, HNRNPK, SLC16A4, PDCD6, HSPE1, PSMC5, TSPAN8, TARDBP, MTDH, ARHGEF18, VCAM1, SRSF11, ZEB2, MYH9, TSC22D1, BBOX1, OXA1L, ACADSB, CNBP, RHOBTB3, KHK, CA12, SDCBP, ADH5, LEPROTL1, BZW1, HLA-F, DUT, WEE1, MDH1, HERPUD1, GALC, ADH1A, GLS, ACSM3, LGALS1, ZMYND11, MRPS18B, SCP2, SERINC3, BIRC3, HK1, H2AZ1, HSPA5, SCFD1, UBQLN2, TOB1, SEM1, HSPA1A, PRKCI, WASHC4, PSME2, CD46, PPP1R2, ZEB1, TIAL1, CCT2, VIM, ACTN1, CD44, TSPO, MMUT, PSMB9, TXNDC9, PTPN12, GOT2, GSTO1, ELOVL5, SKIC3, CNIH1, LRP2, IFNGR1, SUB1, SLC39A6, PIK3C2A, DLD, FMO3, GPC3, ANXA4, CD9, TNFRSF11B, UGT8, ARPC5, USP33, RBP4, RHOA, UGCG, MAPK1IP1L, DNAJA1, IGHM, HSPA8, PHF3, CX3CR1, RALBP1, DST, SLC25A46, SPARCL1, RB1, PSMD14, CREBL2, ACBD3, GBE1, SMAD5, AGL, PLPBP, NIPSNAP2, SEPTIN10, PPP2R1A, SMG1P5, FOXJ3, BLTP1, EIF3I, AZIN1, C1S, PCK1, FAM3C, TFPI, SSBP1, E2F3, HLA-A, SLC22A2, SLC1A1, F2R, CRYM, ACSL3, C7, EVI2B, ITM2A, AMD1, IFT25, RNF6, GTF3A, SCAF11, AOC1, OAT, TRRAP, ACOT13, MEGF9, BMP2K, PTPRD, MSN, NUP50, DDX19B, COPB1, NUP153, UBE2N, EPS15, HBD, PHKB, ARF4, GOT1, ACTA2, RGL2, TNFSF10, HNRNPA1, IL32, SP3, TBL1X, FBXO9, RPL36AL, PTH1R, PSMA3, IFI16, SFRP1, CASP4, CD74, RAB2A, MORC3, CHTOP, TERF1, UBXN4, C11orf58, BEX4, CREB3L2, SWAP70, TRA2A, RCAN1, HMGB2, HNRNPR, FPGT, NRIP1, IL7R, PPIB, PTMA, CDH11, WDFY3, FRMD4B, QKI, HLA-G, NEK7, FNBP1L, GCC2, AKR1C3, WSB1, ID1, RFK, HNRNPH2, PLS3, PKN2, GRB10, PTGES3, DDOST, RGS5, NPTN, BNIP3, MYH10, TOPORS, MYOF, SERINC1, UBA2, PPP2R5C, ETFA, MSH3, DICER1, FHL1, FGL2, PRKAR1A, CDK13, KRIT1, USP14, CRYAA, BBX, DUSP3, GALNT1, RACK1, SEPTIN6, RAC1, HMGN1, IGHG1, CDS1, XPO1, TRIM44, TEK, IGF1R, RBL2, APLP2, NCOA2, RAB29, TSPYL4, PAPSS1, PARG, DYNLL1, PTP4A2, EIF4H, NDUFA5, HIBCH, FNTA, CRYAB, MAPRE1, DDX5, PLAAT4, PRPF40A, SEC22B, HNRNPDL, GCH1, YWHAH, GABBR1, CDC42BPA, PGM1, SMURF2, COL4A1, SHOC2, JTB, SCAMP1, CREBZF, TOMM70, ACSL4, AHCYL1, NSL1, CXCL12, HLA-DPA1, AK4, FNDC3A, RBPMS, AKR1C1, YWHAE, AP3S1, SMG1, VCAN, TGFBR2, LEPROT, N4BP1, COPS2, NAP1L1, UQCRC1, CITED2, SNX2, PLSCR1, TBCB, SH3BGR, DEK, SRSF1, JCHAIN, HLA-B, CD2AP, MVP, TUSC3, SRGN, ACTG1, LY75, RPP14, FECH, ARFGEF1, TCEAL4, ID2, CBR4, G3BP1, TOMM34, LUM, TNPO1, GUSBP14, SLC25A1, MYO1B, FYN, ERBB3, SLC25A13, SEC24B, SRSF2, MAOA, ANP32A, UGT1A10, DYNC1I2, BRD8, UBE4A, BCAP31, DCTD, SRP72, SEC23A, HSD17B4, ABAT, AUTS2, CLASP2, ANXA7, SNRPD3, CFDP1, ROCK1, HADH, SLC5A3, HDGF, PSMA4, SLC34A1, TMEM123, NXF1, TMED10, MORF4L2, SLC17A3, ATP8A1, TMX1, RAB11A, LUC7L3, ATF2, DDX3X, TANK, EIF2AK2, SERPINE2, TUBA1B, KNG1, HSBP1, ZMYM2, PSMD11, HSPA13, STAT1, CBX6, PALLD, ATP2A2, MSMO1, PAPPA2, SERP1, KCNJ15, H2AZ2, EPS8, HBA1, PFN2, HIPK1, CBX3, UFL1, BTBD3, IDH1, WWTR1, CRYZ, RPL22, FAT1, HLA-DRA, NREP, MMP7, NCOA3, PICALM, LASP1, DPYSL2, TUBA1A, AHR, PNISR, ARID5B, GDI2, MARCKS, HLTF, PLOD2, OGT, GCSH, ISCA1, FAM168B, NMI, SAP18, ACTR2, AFF1, TRIM2, CAT, HMGN3, PPID, VEGFA
These are: Genes up-regulated in kidney biopsies from patients with well functioning kidneys more than 1-year post transplant compared to the biopsies from normal living kidney donors. Source: Final annotated Gene list BX C vs Tx up in Tx.
Set name: FLECHNER_BIOPSY_KIDNEY_TRANSPLANT_OK_VS_DONOR_UP

542 genes: ANK3, SDHB, GSTA2, FKBP2, PNP, SLC3A2, PGRMC1, ALDH6A1, IGSF3, ABCC6, DDX10, TOMM70, MPDZ, GOT2, SELENBP1, ALDH3A2, ALB, SMAD4, NDUFS4, UQCRC2, IGFBP4, CRYZ, MME, UBE2E3, PGK1, SH3BGR, TMT1A, HPD, IGFBP2, MAPK1IP1L, TERF1, ASPA, COX11, ANXA7, MIA2, HNMT, ANK2, UGT2B15, ABAT, NNT, TMED10, SLC12A3, HDGF, GGH, CREB3L2, RCAN1, FH, PRKAR1A, HOXD4, CNIH1, PEX11B, PDZK1IP1, GCDH, CLDN8, SORD, CLIC5, SLC17A1, MTMR4, GLDC, CRYM, MSMO1, GPD1L, CLIC4, DLD, RNF6, HPGD, AUH, ATF2, PDHX, EIF3I, HK1, DIO1, VAT1, DLEU1, SDC1, ACAA1, NONO, EPS8, ARMCX2, DAB2, SMG1, SULT1C2, ZNF124, ATP5F1A, VDAC1, MYO6, OCLNP1, FUCA1, LGALS2, STRAP, EBNA1BP2, EIF1AX, FOLH1, COBLL1, TNFRSF11B, PEX3, TRIM44, BBX, CRYAB, SEPHS2, MICU2, SLC25A46, TUBB2A, FBXO9, RBP4, PTH1R, NARS1, PAFAH1B1, MATCAP2, CENPS, CA4, GLRX, PHB1, PTPRD, EPCAM, ATP5PO, NAT8, HAGH, IDH2, GPC3, FGF1, MMUT, NDUFS8, DYNLT3, MSH3, ANG, PLS3, BBOX1, QPRT, CA2, SLC16A4, AKR1C1, KRIT1, FYN, NDUFAB1, HSD11B2, NDUFAF1, ATP6V0E1, UGT8, TNPO1, ACSM2A, ABCC4, AKAP11, SLC26A4, ISCA1, PRDX3, PALM2AKAP2, TECR, PRODH2, ZDHHC17, ASS1, WWP1, PPP2CB, RRAGA, TST, AHCYL1, ENTPD5, KBTBD11, GPX3, CGRRF1, CDC42BPA, STRN3, BHMT, F2R, MARCHF6, TMED5, KDR, ERBB3, CTSL, MORF4L2, CDKN1C, CSNK2A1, MT1E, RGN, RPP14, RAB40B, AQP1, BNIP3, TOMM34, RTN4, AHCY, MYH10, SC5D, KIF3A, AOC1, NR3C2, XPNPEP2, DSTN, GJB1, AP3D1, KNG1, MAOA, SNX4, CLINT1, HSPA4L, SOD1, AKR7A2, SERPINI1, CAT, ACY1, CDS1, APOH, UFL1, DNPH1, SLC5A12, AKR1A1, KHK, PAH, G3BP1, IMPA2, ADH5, GLUD2, CDH1, MAOB, ITGA6, CBR4, SHMT1, EPHX2, HSPA4, GABARAPL1, YES1, ECI1, MXI1, ALDH2, PHYH, HTRA1, BEX4, FAH, FAM3C, PRPF40A, ACOT13, UQCRQ, PSMD11, AKR7A3, SLC25A36, PDLIM5, LAMTOR5, AK4, FAM169A, ADGRF5, ZNF91, COX7A1, AQP3, COL4A4, CYCS, SERBP1, ANKRD46, NDUFS1, PPM1B, PEX19, CD2AP, ZC3H14, C1QBP, PIK3R1, KL, AFM, HMGCL, RAB2A, TSPYL4, WWTR1, GATM, PTPN3, ETFA, SLC4A4, FBXO21, PC, PRNP, PFN2, HSPD1, PDZK1, ACP3, ACVR1B, COPS5, PCK1, DEFB1, UGT1A10, NCKAP1, PMPCB, DSP, CTNNA1, TOX3, ACAT1, PCBD1, ASAP2, PDZRN3, WEE1, GOLGA4, IGFBP5, FECH, RBPMS, IMMT, ACAA2, C11orf58, SETD3, AUTS2, TRIM2, ECH1, MT1X, IGF1R, HSPA8, CD9, LRP2, PIK3C2A, ACSM3, PLPBP, SLC25A13, SCAMP1, EXPH5, COPS2, SLC34A1, MAF, AGL, HOXD8, PLG, LRPPRC, PPP2R3A, YWHAE, RAB1A, HSPA13, FMR1, MPC2, PTGES3, ITM2B, PEPD, CYP4F2, GBE1, COPA, FAT1, KCNJ15, IDH1, UBA1, APOM, RIDA, AGAP1, BAMBI, ECHS1, FNBP1L, NDRG1, ZMYND11, TOMM20, ACOX1, G6PC1, SLC13A3, FMO1, SEPTIN10, GRHPR, SRRM1, USP2, SNX2, RRAS2, UQCRFS1, ATP5PF, DST, PJA2, FABP1, NDUFB5, BPHL, RDX, H2AZ2, OXA1L, BLTP1, LRPAP1, MFAP3L, TXN, PARD3, PARG, CLASP2, PLAAT3, KIF3B, BTBD3, VTI1B, TSC22D1, ENPEP, DAP, CYP17A1, GCSH, ENOSF1, CALB1, RABGGTB, PRKCI, ADD3, RPS6KA3, MRPS18B, DDX19B, HIPK1, MT1G, SLC39A14, SDHC, SRSF1, CAP2, COX6A1, SLC1A1, RNF14, UGT2B7, ESRRG, HLTF, ST13, SLC25A4, HSPB1, NREP, ERBB4, SLC27A2, MTSS1, SHANK2, EHHADH, NEK4, SPTSSA, SALL1, PCK2, SLC22A2, CLTB, PRKRA, TOB1, RHOBTB3, VEGFA, GLOD4, ZNF117, PEX7, ABCB1, GCHFR, COMT, CYB5A, DNAJB9, FAM168B, TEK, DPYS, UGDH, CALM1, PEBP1, UQCRC1, PRPSAP2, GLS, GSTA1, HSPE1, SLC25A1, CRYAA, OAT, PGM1, SH3YL1, PPP2R1A, FBP1, PDE8A, ACO1, PLEKHB2, TMBIM6, LARP4, ABCC2, NQO2, RTL8C, EFHD1, SMAD5, PRKCA, PTGER3, SCAF11, SNRPD3, CFDP1, SLC37A4, HIBCH, HADH, RAB29, SLC16A7, PDXDC1, DNM1L, PRDX2, ACO2, SERINC1, COX7B, ALDH5A1, ATP2A2, DDC, ALDOB, GLYAT, FGF9, CLDN10, HPN, SLC7A8, HADHB, PARM1, CYB5R3, SLC17A3, SLC5A3, OXCT1, ALDH4A1, GOT1, PCCA, DZIP1, MINPP1, SLC22A6, FPGT, GHITM, MYH11, DDX3X, OGG1, ESD, CDK14, ADH6, CCNG2, GPC5, SLC7A7, AIFM1, ACOT2, GRB14, HGD, CA12, DMXL1, PHKB, AZGP1, GATD3, VDAC2, CTH, CTBP1, GRB10, SMPDL3A, SEC23A, FNDC3A, ZNF148, AKR1C3, PODXL, RHOBTB1, DDT, ABCD3, USP14, ANPEP, ACADSB, SCP2, ATP6V1A, APLP2, DUSP3, PGRMC2, ENPP2, NDUFA5, RFK, MDH1, SYPL1, NR1D2, DDOST, ALDH9A1, DPP4, SLC31A1, SERPINA5, EPB41L3, CCDC69
These are: Genes down-regulated in kidney biopsies from patients with acute transplant rejection compared to the biopsies from patients with well functioning kidneys more than 1-year post transplant. Source: Final annotated Gene list BX Tx vs AR down in AR.
Set name: FLECHNER_BIOPSY_KIDNEY_TRANSPLANT_REJECTED_VS_OK_DN

89 genes: GZMA, PSMB8, HCLS1, RAC2, TMEM131L, CORO1A, LCN2, FCN1, RAB27A, INPP5D, CD8A, CXCR4, TYROBP, AOAH, LAPTM5, RHOH, DOCK2, GLIPR1, LILRB4, ITGB2, MOXD1, LST1, CD27, IFI30, GBP2, CFD, ISG20, TNFRSF1B, IL4R, AIF1, SFN, FCGR1A, CD53, CD2, TYMP, UBC, FCGR3A, EIF2AK2, ADAM15, UBE2L6, CD48, S100A4, HLA-F, CD14, CSTA, FCER1G, PIM2, MMP9, IFITM1, ALDOC, WARS1, USP9X, IL10RA, PTPRC, SLA, S100A8, CD52, RAB31, CD163, STAT1, CCL5, IFFO1, CD3D, LCK, VSIG4, ENTPD1, CELF2, LTF, RGS10, FABP5, PRKCB, COL6A3, POLR2A, PDE6D, TRBC1, GLUL, RASSF2, LY86, C1QB, LGALS9, IL10RB, ARPC1B, GMFG, ACKR1, LCP1, CCND3, RBMS1, APOC1, MTO1
These are: Genes up-regulated in kidney biopsies from patients with acute transplant rejection compared to the biopsies from patients with well functioning kidneys more than 1-year post transplant. Source: Final annotated Gene list BX Tx vs AR up in AR.
Set name: FLECHNER_BIOPSY_KIDNEY_TRANSPLANT_REJECTED_VS_OK_UP

41 genes: PPP1R10, ZBED4, USP7, RAB11A, IL1B, ABL1, MIR22HG, IGKC, ANP32E, AHR, HAUS2, DDX5, SLC2A3, SQLE, ITSN2, LY96, TRAF3IP2, DNAJB6, ATP6V1G1, TRAF3IP3, CDC42EP3, ANXA5, CD53, NFYA, RHEBP1, MAPK14, PAX8, IMPA1, LYN, AMFR, MKNK1, ETFA, PTPN12, EID1, UBE2E3, GADD45B, ARFGAP3, PYROXD1, TENT4A, FLI1, BCLAF1
These are: Genes downregulated in peripheral blood lymphocytes (PBL) from patients with well functioning kidneys more than 1-year post transplant compared to those from normal living kidney donors. Source: Final annotated Gene list PBL C vs Tx down in Tx.
Set name: FLECHNER_PBL_KIDNEY_TRANSPLANT_OK_VS_DONOR_DN

151 genes: AASDHPPT, ACO2, ACTB, AGL, AHNAK, ALOX5AP, ANAPC13, ANP32B, ARHGAP1, ARID5A, ATP5F1A, ATP5MC1, BICD2, BMS1, BPHL, BTN3A2, CAD, CAMKK2, CAPZB, CCT7, CD58, CDIPT, CGB3, CHD3, CLEC11A, CLTC, CLU, CPNE1, CTSD, CTSK, CUL4B, CYC1, DCTD, DEDD, DHX9, EEF1B2, EIF3F, EMG1, FLT3LG, FTH1, GSPT1, H2BC12, H3P37, H4C3, HAX1, HBEGF, HIPK1, HYOU1, IK, IKBKE, IL2RG, IMMT, IPCEF1, JUND, KLF6, KLHL21, LAMP2, LAMTOR5, LEMD2, LGALS9, LMO1, LRP10, LSM2, LST1, MAGED1, MAN2A2, MAP2K1, MBOAT7, MICAL2, MORC3, MTMR1, MTO1, MYD88, NCOR2, NDUFB5, NELFB, NSD2, NUBP1, OAT, OGT, OXA1L, PA2G4, PCF11, PECAM1, PHF2, PIK3R1, PLIN3, PPP1R15A, PRKAR1A, PRMT1, PRPS1, PSMA2, PSMA4, PSMA5, PSMB4, PSMD9, PTGER2, PTPN11, RACK1, RAD23A, RBPJ, RGS2, RPL11, RPL19, RPL23, RPL35, RPN1, RPS20, RPS23, RPS29, RSU1, SARS1, SAT1, SATB1, SETD1A, SF1, SF3B4, SMARCE1, SRRM1, SRSF3, SRSF8, STAT4, STK38, STXBP1, SYNCRIP, TAF7, TAPBP, TFRC, TIMM17A, TMCC1, TMED2, TOP2B, TRAF3IP3, TRIM58, TSFM, TUBGCP2, TXN, TXNL4A, UBE2I, UBE4A, UGCG, URI1, VAMP5, VAV1, VDAC1, WHR1, WIPF2, YWHAZ, ZNF337, ZNF384, ZPR1
These are: Genes upregulated in peripheral blood lymphocytes (PBL) from patients with well functioning kidneys more than 1-year post transplant compared to those from normal living kidney donors. Source: Final annotated Gene list PBL C vs Tx up in Tx.
Set name: FLECHNER_PBL_KIDNEY_TRANSPLANT_OK_VS_DONOR_UP

49 genes: ACO2, ANAPC13, PPP1R15A, SYNCRIP, TES, ZNF148, CHAF1A, SRSF8, IK, PTGER2, GOLGA1, EIF3K, RPL28, LRP10, MAN2A2, GTF2B, HSPA9, RPS2, GAPDH, SYNPO, POMK, ADGRG1, CDKN1B, SAFB2, TXNL4A, IL2RG, COX7C, MAPK14, MCM7, RIOK3, MYD88, SRSF3, RABGGTB, GSPT1, FTH1, TRAF3IP3, CD46, RALBP1, STK38, POU4F1, SETD1A, BICD2, CTCF, TMEM63A, POLR2H, LTB, SLC3A2, RPL11, LMO1
These are: Genes down-regulated in peripheral blood lymphocytes (PBL) from patients with acute transplant rejection compared to those from patients with well functioning kidneys more than 1-year post transplant. Source: Final annotated Gene list PBL Tx vs AR down in AR.
Set name: FLECHNER_PBL_KIDNEY_TRANSPLANT_REJECTED_VS_OK_DN

63 genes: ATR, PDLIM5, NFYA, TASOR, POLR1C, ICAM2, KPNA2, ITPK1, UBE2E3, H2AC18, DAXX, ZFC3H1, CD47, IDS, SPINT2, TUBB2A, MTMR4, MCM6, LITAF, SH2B1, CBX1, ANP32E, CENPB, TMED10, ARHGEF1, KLC1, ULK2, RNF144A, MTDH, SELPLG, SHOC2, ANXA4, CDK7, PSMD14, SERPINE2, TAX1BP3, PARP1, MPV17, SPCS2, LYN, H2AC6, XRCC5, CDKN1C, PTPN12, ITM2A, IGKC, TSC22D3, TRA2A, PLP2, TXNRD1, DNPEP, SRF, GOT2, RPA2, PCGF2, B2M, TAX1BP1, AGPAT1, REEP5, OTUD4, PSMD6, ZBTB14, DCTN6
These are: Genes up-regulated in peripheral blood lymphocytes (PBL) from patients with acute transplant rejection compared to those from patients with well functioning kidneys more than 1-year post transplant. Source: Final annotated Gene list PBL Tx vs AR up in AR.
Set name: FLECHNER_PBL_KIDNEY_TRANSPLANT_REJECTED_VS_OK_UP

Publication: Flechner SM et al., PMID 15307835
Datasets: GSE1563
Abstract: A major challenge for kidney transplantation is balancing the need for immunosuppression to prevent rejection, while minimizing drug-induced toxicities. We used DNA microarrays (HG-U95Av2 GeneChips, Affymetrix) to determine gene expression profiles for kidney biopsies and peripheral blood lymphocytes (PBLs) in transplant patients including normal donor kidneys, well-functioning transplants without rejection, kidneys undergoing acute rejection, and transplants with renal dysfunction without rejection. We developed a data analysis schema based on expression signal determination, class comparison and prediction, hierarchical clustering, statistical power analysis and real-time quantitative PCR validation. We identified distinct gene expression signatures for both biopsies and PBLs that correlated significantly with each of the different classes of transplant patients. This is the most complete report to date using commercial arrays to identify unique expression signatures in transplant biopsies distinguishing acute rejection, acute dysfunction without rejection and well-functioning transplants with no rejection history. We demonstrate for the first time the successful application of high density DNA chip analysis of PBL as a diagnostic tool for transplantation. The significance of these results, if validated in a multicenter prospective trial, would be the establishment of a metric based on gene expression signatures for monitoring the immune status and immunosuppression of transplanted patients.
